submandibular gland mesenchyme
Mus musculus, Alliance of Genome Resources curated wild-type expression

Identifier: EMAPA:18814
Parent terms: is a salivary gland mesenchyme; part of submandibular gland
Aspect: anatomical structure

Genes expressed here (19):
- Col4a1 (collagen, type IV, alpha 1): (TS24, immunohistochemistry) PMID:9382709
- Tgfbi (transforming growth factor, beta induced): (TS24, RNA in situ) PMID:10913330
- Ccn2 (cellular communication network factor 2): (TS26, RNA in situ) PMID:12712324
- Col3a1 (collagen, type III, alpha 1): (TS24, immunohistochemistry) PMID:9382709
- Col1a2 (collagen, type I, alpha 2): (TS24, immunohistochemistry) PMID:9382709
- Lamb1 (laminin B1): (TS24, immunohistochemistry) PMID:9382709
- Egfr (epidermal growth factor receptor): (TS24, immunohistochemistry) PMID:9389768; (TS25, immunohistochemistry) PMID:9389768
- Lamc1 (laminin, gamma 1): (TS24, immunohistochemistry) PMID:9382709
- Col6a1 (collagen, type VI, alpha 1): (TS24, RNA in situ) PMID:8853993
- Lox (lysyl oxidase): (TS24, immunohistochemistry) PMID:9382709
- Pmp22 (peripheral myelin protein 22): (TS24, RNA in situ) PMID:8847735
- Cdk11b (cyclin dependent kinase 11B): (TS24, RNA in situ) PMID:2069872; (TS25, RNA in situ) PMID:2069872; 1 more
- Mdk (midkine): (TS24, immunohistochemistry) PMID:41732276
- Col5a1 (collagen, type V, alpha 1): (TS24, RNA in situ) PMID:17024418
- Vim (vimentin): (TS24, immunohistochemistry) PMID:33305192
- Pdgfrb (platelet derived growth factor receptor, beta polypeptide): (TS26, immunohistochemistry) PMID:23789091; (TS24, immunohistochemistry) PMID:23789091
- Fgf7 (fibroblast growth factor 7): (TS24, RNA in situ) PMID:8186145
- Six1 (sine oculis-related homeobox 1): (TS26, knock-in reporter) PMID:19371398
- Fn1 (fibronectin 1): (TS24, immunohistochemistry) PMID:23789091; (TS24, immunohistochemistry) PMID:9382709; 1 more
